CLIOQUINOL
Homo sapiens, Probes & Drugs

Targets (38):
- SLC6A2 (solute carrier family 6 member 2): biochemical pActivity 5.55
- HDAC4 (histone deacetylase 4): biochemical pActivity 4.39
- S: biochemical pActivity 5.25
- KMT2A (lysine methyltransferase 2A): biochemical pActivity 4.5
- ALOX15 (arachidonate 15-lipoxygenase): biochemical pActivity 4.4
- HDAC9 (histone deacetylase 9): biochemical pActivity 4.19
- ALDH1A1 (aldehyde dehydrogenase 1 family member A1): biochemical pActivity 4.68
- CYP3A4 (cytochrome P450 family 3 subfamily A member 4): biochemical pActivity 4.5
- CYP1A2 (cytochrome P450 family 1 subfamily A member 2): biochemical pActivity 7.5
- MAPT (microtubule associated protein tau): biochemical pActivity 4.5
- HDAC2 (histone deacetylase 2): biochemical pActivity 4.02
- PF3D7_1443900: biochemical pActivity 6.21
- HSP90AA1 (heat shock protein 90 alpha family class A member 1): biochemical pActivity 5.94
- MEN1 (menin 1): biochemical pActivity 4.5
- COMT (catechol-O-methyltransferase): biochemical pActivity 5.32
- HPGD (15-hydroxyprostaglandin dehydrogenase): biochemical pActivity 4.5
- GRIN1 (glutamate ionotropic receptor NMDA type subunit 1): biochemical pActivity 4.89
- METAP2 (methionyl aminopeptidase 2): biochemical pActivity 4.09
- HDAC5 (histone deacetylase 5): biochemical pActivity 4.51
- TP53 (tumor protein p53): biochemical pActivity 5.1
- CA15: biochemical pActivity 5.63
- APP (amyloid beta precursor protein): biochemical pActivity 5.01
- KDM4E (lysine demethylase 4E): biochemical pActivity 4.55
- MMP14 (matrix metallopeptidase 14): biochemical pActivity 5.24
- HIF1A (hypoxia inducible factor 1 subunit alpha): biochemical pActivity 5.3
- FFP: biochemical pActivity 4.1
- MAPK1 (mitogen-activated protein kinase 1): biochemical pActivity 4.9
- TGR: biochemical pActivity 4.3
- ALOX12 (arachidonate 12-lipoxygenase, 12S type): biochemical pActivity 6.15
- HDAC8 (histone deacetylase 8): biochemical pActivity 4.66
- LMNA (lamin A/C): biochemical pActivity 5.1
- BOTA: biochemical pActivity 4.69
- OPRK1 (opioid receptor kappa 1): inhibitor; biochemical pActivity 5.24
- BLANDM-1: biochemical pActivity 5.62
- METAP1 (methionyl aminopeptidase 1): biochemical pActivity 4.07
- HTT (huntingtin): biochemical pActivity 4.92
- RORC (RAR related orphan receptor C): biochemical pActivity 6.25
- HDAC7 (histone deacetylase 7): biochemical pActivity 4.03
